Organism: Homo sapiens
Source: miEAA, miRPathDB WikiPathways mature

microRNAs (140):
hsa-miR-892b hsa-miR-1909-3p hsa-miR-184 hsa-miR-16-5p hsa-miR-4763-3p hsa-miR-425-5p hsa-miR-141-3p hsa-miR-106a-5p hsa-miR-4281 hsa-miR-491-5p hsa-miR-4650-5p hsa-miR-139-5p hsa-miR-4704-3p hsa-miR-208a-3p hsa-miR-1207-5p hsa-miR-133b hsa-miR-298 hsa-miR-30a-5p hsa-miR-135a-5p hsa-miR-15b-5p hsa-miR-1972 hsa-miR-25-3p hsa-miR-4743-5p hsa-miR-6886-3p hsa-miR-4254
hsa-miR-20a-5p hsa-miR-143-3p hsa-miR-323b-3p hsa-miR-663a hsa-let-7a-5p hsa-miR-429 hsa-miR-503-5p hsa-miR-197-5p hsa-miR-3132 hsa-miR-7152-3p hsa-miR-146a-5p hsa-miR-95-3p hsa-miR-6722-3p hsa-miR-365a-3p hsa-miR-6753-3p hsa-miR-18a-5p hsa-miR-203a-5p hsa-miR-4773 hsa-miR-34a-5p hsa-miR-214-3p hsa-miR-6795-5p hsa-miR-148a-3p hsa-miR-3940-3p hsa-miR-198 hsa-miR-4682
hsa-miR-7110-5p hsa-miR-4732-5p hsa-miR-27a-3p hsa-miR-3169 hsa-miR-146b-5p hsa-miR-19b-3p hsa-miR-212-3p hsa-miR-3134 hsa-miR-223-3p hsa-miR-148b-5p hsa-miR-6718-5p hsa-miR-34a-3p hsa-miR-132-3p hsa-miR-92a-2-5p hsa-miR-200b-3p hsa-miR-125b-1-3p hsa-miR-6842-5p hsa-miR-196b-5p hsa-miR-200c-3p hsa-miR-6500-5p hsa-miR-7107-3p hsa-miR-152-3p hsa-miR-582-5p hsa-miR-92a-1-5p hsa-miR-1178-5p
hsa-miR-6732-5p hsa-miR-1825 hsa-miR-125b-5p hsa-miR-125a-5p hsa-miR-6757-5p hsa-miR-203b-5p hsa-miR-203a-3p hsa-miR-708-5p hsa-miR-16-1-3p hsa-miR-449a hsa-miR-4804-3p hsa-miR-6503-5p hsa-miR-3178 hsa-miR-452-5p hsa-miR-21-5p hsa-miR-224-5p hsa-miR-29c-3p hsa-miR-15a-5p hsa-miR-668-3p hsa-miR-504-5p hsa-miR-26a-5p hsa-miR-451a hsa-miR-1233-5p hsa-miR-4720-3p hsa-miR-101-3p
hsa-miR-29b-3p hsa-miR-34c-5p hsa-miR-221-3p hsa-miR-3690 hsa-miR-2861 hsa-miR-499a-5p hsa-miR-133a-3p hsa-miR-5197-3p hsa-miR-4719 hsa-miR-6874-5p hsa-miR-155-5p hsa-miR-9-5p hsa-miR-181a-5p hsa-miR-4325 hsa-miR-8080 hsa-miR-17-5p hsa-miR-494-3p hsa-miR-4531 hsa-miR-222-3p hsa-miR-5191 hsa-miR-200a-3p hsa-miR-19a-3p hsa-miR-153-3p hsa-miR-193a-3p hsa-miR-29a-3p
hsa-miR-4774-3p hsa-miR-6887-5p hsa-miR-492 hsa-miR-6755-5p hsa-miR-98-5p hsa-miR-6778-5p hsa-let-7g-5p hsa-miR-28-5p hsa-miR-6081 hsa-miR-208b-3p hsa-miR-4527 hsa-miR-4633-3p hsa-miR-24-3p hsa-miR-7-5p hsa-miR-145-5p

microRNA set: Photodynamic therapy-induced AP-1 survival signaling.
